Organism: Mus musculus
Source: Enrichr library MGI Mammalian Phenotype 2017
Set type: genes associated with a phenotype

Genes (28):
Adgrv1 Alg10 Atp2b2 Casp3 Cdh23 Cdkn2d Clrn1 Gata3 Grid1 Ildr1 Kcnma1 Kcnq1 Kcnq4 Mkks Myo7a Pcdh15 Pou1f1 S1pr2 Slc26a5 Sobp Strc Tecta Thrb Tmprss3 Tnfrsf11b
Ush1g Usp53 Whrn

Set: MP:0004737 absent distortion product otoacoustic emissions
